# glutamate metabolic process

Organism: Homo sapiens
Source: Harmonizome dataset GO Biological Process Annotations 2023
Set type: biological process
Association: gene-biological process associations from curated gene annotations
Measurement: association by literature curation

The chemical reactions and pathways involving glutamate, the anion of 2-aminopentanedioic acid. (Gene Ontology, GO_0006536)

Genes (21):
- NAGS (N-acetylglutamate synthase)
- GOT1 (glutamic-oxaloacetic transaminase 1)
- GOT2 (glutamic-oxaloacetic transaminase 2)
- GLUD1 (glutamate dehydrogenase 1)
- GCLC (glutamate-cysteine ligase catalytic subunit)
- GCLM (glutamate-cysteine ligase modifier subunit)
- ALDH18A1 (aldehyde dehydrogenase 18 family member A1)
- GLS2 (glutaminase 2)
- AADAT (aminoadipate aminotransferase)
- GLS (glutaminase)
- ALDH5A1 (aldehyde dehydrogenase 5 family member A1)
- GAD1 (glutamate decarboxylase 1)
- DGLUCY (D-glutamate cyclase)
- FPGS (folylpolyglutamate synthase)
- GLUL (glutamate-ammonia ligase)
- GGT1 (gamma-glutamyltransferase 1)
- MTHFS (methenyltetrahydrofolate synthetase)
- GLUD2 (glutamate dehydrogenase 2)
- PRODH (proline dehydrogenase 1)
- OAT (ornithine aminotransferase)
- TAT (tyrosine aminotransferase)

Link: http://amigo.geneontology.org/amigo/term/GO_0006536
